# Memory B cell, Peripheral blood

Organism: Homo sapiens
Source: CellMarker 2.0
Tissue: Peripheral blood
Condition: normal

Marker genes (8):
- AIM2 (absent in melanoma 2): experiment (PMID 34895340)
- CD19 (CD19 molecule): experiment (PMID 34594342)
- CD27 (CD27 molecule): experiment (PMID 15559319, 30939125, 31552044, 32061650, 32747814, 32788748, 34385315, 34594342, 34621271, 35389779)
- CD79A (CD79a molecule): experiment (PMID 33363531)
- CR2 (complement C3d receptor 2): reported as CD21; experiment (PMID 30939125)
- IgD: experiment (PMID 34621271)
- JCHAIN (joining chain of multimeric IgA and IgM): experiment (PMID 34895340)
- MS4A1 (membrane spanning 4-domains A1): reported as CD20; experiment (PMID 31552044, 32788748, 33936072, 34594342)

Cell Ontology: CL:0000787
Papers: [Molecules involved in characteristics of naive/memory B cells]. Nihon Rinsho Men'eki Gakkai kaishi = Japanese journal of clinical immunology 2004 (PMID 15559319) | B cell profiling in malaria reveals expansion and remodelling of CD11c+ B cell subsets. JCI insight 2019 (PMID 30939125) | Flow Cytometric-Based Analysis of Defects in Lymphocyte Differentiation and Function Due to Inborn Errors of Immunity. Frontiers in immunology 2019 (PMID 31552044) | Hepatitis B core-specific memory B cell responses associate with clinical parameters in patients with chronic HBV. Journal of hepatology 2020 (PMID 32061650) | Mapping systemic lupus erythematosus heterogeneity at the single-cell level. Nature immunology 2020 (PMID 32747814) | Single-cell landscape of immunological responses in patients with COVID-19. Nature immunology 2020 (PMID 32788748) | Single Cell Transcriptomics Implicate Novel Monocyte and T Cell Immune Dysregulation in Sarcoidosis. Frontiers in immunology 2020 (PMID 33363531) | Single-Cell RNA Sequencing Analysis of the Immunometabolic Rewiring and Immunopathogenesis of Coronavirus Disease 2019. Frontiers in immunology 2021 (PMID 33936072)
